Yaba-like disease virus 144R protein (gene: 144R)
Homo sapiens, Enrichr library Virus-Host PPI P-HIPSTer 2020

Set type: human proteins that interact, or are predicted to interact, with a virus or viral protein
Resource: http://phipster.org/

Genes (21):
- CD46 (CD46 molecule)
- SRPX (sushi repeat containing protein X-linked)
- SEZ6L (seizure related 6 homolog like)
- SRC (SRC proto-oncogene, non-receptor tyrosine kinase)
- SELE (selectin E)
- CD55 (CD55 molecule (Cromer blood group))
- ATM (ATM serine/threonine kinase)
- LILRB2 (leukocyte immunoglobulin like receptor B2)
- GRB2 (growth factor receptor bound protein 2)
- EGFR (epidermal growth factor receptor)
- FN1 (fibronectin 1)
- VARS1 (valyl-tRNA synthetase 1)
- ARHGEF4 (Rho guanine nucleotide exchange factor 4)
- CD8A (CD8 subunit alpha)
- CSMD2 (CUB and Sushi multiple domains 2)
- CSMD3 (CUB and Sushi multiple domains 3)
- STAT1 (signal transducer and activator of transcription 1)
- BAG3 (BAG cochaperone 3)
- SELP (selectin P)
- CSMD1 (CUB and Sushi multiple domains 1)
- STAT3 (signal transducer and activator of transcription 3)
